Disease: familial periodic paralysis
Species: Drosophila melanogaster
Database: Alliance of Genome Resources disease annotations
Description: A metal metabolism disorder that is characterized by episodes of muscle paralysis in which the affected muscles become flaccid and the deep tendon reflexes disappear. Between the episodes the affected muscles usually work normally, and that are caused by mutations in genes involved in the sodium and calcium channels in nerve cells.
Identifier: DOID:1029
Synonyms: familial periodic paralyses; normokalemic periodic paralyses; normokalemic periodic paralysis
Parent terms: is a muscular disease; is a metal metabolism disorder
Child terms with annotated genes: hyperkalemic periodic paralysis (1); hypokalemic periodic paralysis (5)
Evidence codes: IEA electronic annotation

Associated genes (2):
- Irk1 (Inwardly rectifying potassium channel 1): implicated via orthology, IEA based on KCNJ2 (Hsa)
- Irk2 (Inwardly rectifying potassium channel 2): implicated via orthology, IEA based on KCNJ2 (Hsa)

Further genes annotated to more specific terms (5):
Ca-alpha1D, ppk26, para, betaTub85D, rpk
